Organism: Homo sapiens
Source: Harmonizome dataset GeneRIF Biological Term Annotations
Set type: biological term
Association: gene-biological term associations from literature-supported statements describing functions of genes
Measurement: association by literature curation

Genes (159):
IL6, NEURL1, PLEKHG4, AKT1, DMD, EN2, NFASC, BRAF, MAZ, FMR1, CCN3, PEX10, AMPD2, SYNE1, AHI1, RAPGEF3, ATL1, TGFBR2, DNMT1, FBXO31, ATP1A2, ZNF592, POLR3A, SACS, CD59,
KCNQ2, KCND3, CAPZA1, PICK1, TTBK2, ATXN3, ATXN1, ATP2B3, ATM, STUB1, MED17, ITPR1, TP53, FAIM2, PLA2G6, POMGNT1, NES, ITM2B, SETX, JUN, ITGA3, MTHFR, KCNK9, SRD5A3, ATXN7,
BDNF, GABRA6, CMD1B, SPTBN2, PGF, ITGB1, SQSTM1, VEGFA, ANO10, WWOX, GAD2, FGFR1, RELN, OPA1, WNT3, MVK, LAMA2, AXIN1, PATZ1, BTG2, CDR2, TUBA1A, MTOR, CXCR4, MIR671,
VLDLR, SNX14, CACNA2D2, PPP2R2B, POLR3B, TOR1A, ERBB2, ESR1, GFAP, PRKCG, GBA2, CALB1, AMIGO2, DAO, PMM2, CASK, POMT2, AGO2, GDF15, CALB2, SLC1A1, HOXA1, NECTIN1, FOXC1, GABRA1,
ALS2, UTS2R, CDR1, CTSD, TRPC3, CACNA1A, NR2C2, POLG, FKRP, APOH, RAPGEF4, CCDC88C, ASCL1, ICA1, CNTN4, ATXN2, MRE11, MAPK14, DPP6, SLC6A3, APTX, LAMA1, KCNA1, SPG7, S100A4,
NLRP1, ABHD12, ACSL4, AIFM1, APOB, GAD1, UBE2I, NCAM1, NRP1, TBP, ILK, DRD2, LYST, OPHN1, NFIA, VSNL1, ALDH5A1, GRM1, KYAT1, CRHR1, KIF1C, APP, HLA-DRB1, PTF1A, SYT14,
BCL2, GRID2, PTCH1, KCNB1, SGCE, B2M, FABP4, PSEN1, VHL

Set: cerebellar
